GO term: NatC complex
Species: Drosophila melanogaster
Database: Gene Ontology annotations
Description: A conserved complex that catalyzes the transfer of an acetyl group to the N-terminal residue of a protein acceptor molecule that has a Met-Ile, Met-Leu, Met-Trp, or Met-Phe N-terminus. In Saccharomyces the complex includes Mak3p, Mak10p, and Mak31p.
Identifier: GO:0031417
Synonyms: N-terminal acetyltransferase C complex
Parent terms: is a N-terminal protein acetyltransferase complex
Aspect: cellular component
Evidence codes: IBA biological aspect of ancestor; IDA direct assay; IEA electronic annotation; ISS sequence or structural similarity; NAS non-traceable author statement

Genes annotated directly (4):
- Naa30B (N(alpha)-acetyltransferase 30 B): part of, NAS PMID:26861501; IBA
- Naa30A (N(alpha)-acetyltransferase 30 A): part of, NAS PMID:26861501; IDA PMID:37891180; ISS; IBA; 1 more
- Sbat (Sabbat): part of, NAS PMID:26861501; IDA PMID:37891180; IEA
- Naa35 (N(alpha)-acetyltransferase 35): part of, NAS PMID:26861501; IDA PMID:37891180; IEA; IBA
